Organism: Mus musculus
Source: miEAA, GO Annotations indirect mature

microRNAs (30):
mmu-miR-1195, mmu-miR-3089-5p, mmu-miR-26a-5p, mmu-miR-7b-5p, mmu-miR-1958, mmu-miR-99b-5p, mmu-miR-292a-5p, mmu-miR-666-3p, mmu-miR-1954, mmu-miR-1199-5p, mmu-miR-222-3p, mmu-miR-301b-3p, mmu-miR-544-3p, mmu-miR-665-3p, mmu-miR-370-3p, mmu-miR-804, mmu-miR-188-5p, mmu-miR-3087-3p, mmu-miR-484, mmu-miR-3098-3p, mmu-miR-9-5p, mmu-miR-683, mmu-miR-290a-5p, mmu-miR-433-3p, mmu-miR-376c-3p,
mmu-miR-1928, mmu-miR-221-3p, mmu-miR-3471, mmu-miR-15a-5p, mmu-miR-24-3p

microRNA set: cellular response to leucine (GO:0071233)
